Set: PMC7093111-elife-51217-supp1.xlsx-DDR Genes-Annotation DDR1
Species: Homo sapiens
Database: Enrichr library Rummagene kinases
Study: PMC7093111
Set type: gene sets mined from supplementary tables of open-access papers
Resource: https://rummagene.com/

Genes (124):
- FANCE (FA complementation group E)
- MSH3 (mutS homolog 3)
- RAD9A (RAD9 checkpoint clamp component A)
- SMUG1 (single-strand-selective monofunctional uracil-DNA glycosylase 1)
- BRCC3 (BRCA1/BRCA2-containing complex subunit 3)
- CLK2 (CDC like kinase 2)
- DHX9 (DExH-box helicase 9)
- MLH1 (mutL homolog 1)
- CHEK1 (checkpoint kinase 1)
- GTF2H1 (general transcription factor IIH subunit 1)
- UNG (uracil DNA glycosylase)
- RAD18 (RAD18 E3 ubiquitin protein ligase)
- UIMC1 (ubiquitin interaction motif containing 1)
- NEIL3 (nei like DNA glycosylase 3)
- NEIL1 (nei like DNA glycosylase 1)
- ENDOV (endonuclease V)
- POLD1 (DNA polymerase delta 1, catalytic subunit)
- TREX2 (three prime repair exonuclease 2)
- RNF168 (ring finger protein 168)
- MMS19 (MMS19 cytosolic iron-sulfur assembly component)
- RPA3 (replication protein A3)
- CETN2 (centrin 2)
- FANCL (FA complementation group L)
- GTF2H2 (general transcription factor IIH subunit 2)
- POLM (DNA polymerase mu)
- FANCF (FA complementation group F)
- MSH5 (mutS homolog 5)
- RECQL5 (RecQ like helicase 5)
- PMS2 (PMS1 homolog 2, mismatch repair system component)
- BLM (BLM RecQ like helicase)
- LIG1 (DNA ligase 1)
- MBD4 (methyl-CpG binding domain 4, DNA glycosylase)
- XRCC2 (X-ray repair cross complementing 2)
- RAD51 (RAD51 recombinase)
- RIF1 (replication timing regulatory factor 1)
- RAD54L (RAD54 like)
- FANCM (FA complementation group M)
- PRKDC (protein kinase, DNA-activated, catalytic subunit)
- RAD1 (RAD1 checkpoint DNA exonuclease)
- NEIL2 (nei like DNA glycosylase 2)
- XRCC1 (X-ray repair cross complementing 1)
- RPA1 (replication protein A1)
- MRE11 (MRE11 double strand break repair nuclease)
- SIRT1 (sirtuin 1)
- GTF2H4 (general transcription factor IIH subunit 4)
- OGG1 (8-oxoguanine DNA glycosylase)
- RAD51D (RAD51 paralog D)
- MSH6 (mutS homolog 6)
- EYA2 (EYA transcriptional coactivator and phosphatase 2)
- XRCC3 (X-ray repair cross complementing 3)
- EME2 (essential meiotic structure-specific endonuclease subunit 2)
- RAD23B (RAD23 nucleotide excision repair protein B)
- MGMT (O-6-methylguanine-DNA methyltransferase)
- WRAP53 (WD repeat containing antisense to TP53)
- RAD23A (RAD23 nucleotide excision repair protein A)
- FANCD2 (FA complementation group D2)
- FANCB (FA complementation group B)
- SMCHD1 (structural maintenance of chromosomes flexible hinge domain containing 1)
- LIG4 (DNA ligase 4)
- XPC (XPC complex subunit, DNA damage recognition and repair factor)
- PNKP (polynucleotide kinase 3'-phosphatase)
- POLG (DNA polymerase gamma, catalytic subunit)
- MUS81 (MUS81 structure-specific endonuclease subunit)
- PER1 (period circadian regulator 1)
- POLB (DNA polymerase beta)
- XRCC4 (X-ray repair cross complementing 4)
- XPA (XPA, DNA damage recognition and repair factor)
- LIG3 (DNA ligase 3)
- RAD54B (RAD54 homolog B)
- PARP9 (poly(ADP-ribose) polymerase family member 9)
- BRCA1 (BRCA1 DNA repair associated)
- RPA2 (replication protein A2)
- RAD50 (RAD50 double strand break repair protein)
- RAD52 (RAD52 DNA repair protein)
- ATRIP (ATR interacting protein)
- PCNA (proliferating cell nuclear antigen)
- SHPRH (SNF2 histone linker PHD RING helicase)
- TP53 (tumor protein p53)
- WRN (WRN RecQ like helicase)
- TOPBP1 (DNA topoisomerase II binding protein 1)
- APBB1 (amyloid beta precursor protein binding family B member 1)
- FOXM1 (forkhead box M1)
- POLN (DNA polymerase nu)
- MSH2 (mutS homolog 2)
- MSH4 (mutS homolog 4)
- MDC1 (mediator of DNA damage checkpoint 1)
- EYA3 (EYA transcriptional coactivator and phosphatase 3)
- RNF4 (ring finger protein 4)
- HUS1 (HUS1 checkpoint clamp component)
- SPO11 (SPO11 initiator of meiotic double strand breaks)
- GTF2H3 (general transcription factor IIH subunit 3)
- FANCC (FA complementation group C)
- MLH3 (mutL homolog 3)
- CCNH (cyclin H)
- CDK7 (cyclin dependent kinase 7)
- ERCC1 (ERCC excision repair 1, endonuclease non-catalytic subunit)
- GTF2H2C_2 (GTF2H2 family member C, copy 2)
- MNAT1 (MNAT1 component of CDK activating kinase)
- APEX2 (apurinic/apyrimidinic endodeoxyribonuclease 2)
- POLQ (DNA polymerase theta)
- DTX3L (deltex E3 ubiquitin ligase 3L)
- DDB1 (damage specific DNA binding protein 1)
- DUT (deoxyuridine triphosphatase)
- POLE (DNA polymerase epsilon, catalytic subunit)
- FANCA (FA complementation group A)
- EYA4 (EYA transcriptional coactivator and phosphatase 4)
- POLH (DNA polymerase eta)
- ATR (ATR checkpoint kinase)
- DMC1 (DNA meiotic recombinase 1)
- TDG (thymine DNA glycosylase)
- DDX11 (DEAD/H-box helicase 11)
- GEN1 (GEN1 structure-specific endonuclease)
- HMGB1 (high mobility group box 1)
- CHEK2 (checkpoint kinase 2)
- DDX12P (DEAD/H-box helicase 12, pseudogene)
- ATM (ATM serine/threonine kinase)
- POLL (DNA polymerase lambda)
- RNF8 (ring finger protein 8)
- DDX11L8 (DEAD/H-box helicase 11 like 8 (pseudogene))
- MPG (N-methylpurine DNA glycosylase)
- PMS1 (PMS1 homolog 1, mismatch repair system component)
- RAD51B (RAD51 paralog B)
- RECQL4 (RecQ like helicase 4)
- GTF2H2C (GTF2H2 family member C)
